# AUCCAGG

Organism: Rattus norvegicus
Source: miEAA, miRBase Seed family mature

microRNAs (1):
rno-miR-3561-3p
